Disease: vaginitis
Species: Homo sapiens
Database: Rat Genome Database disease ontology annotations
Description: A vaginal disease that is characterized by inflammation of the vagina.
Identifier: DOID:2170
Synonyms: Vaginitides
Parent terms: is a vaginal disease
Child terms with annotated genes: vulvovaginitis (4); bacterial vaginosis (1)
Evidence codes: IAGP association of genotype and phenotype

Genes annotated directly (1):
- NFASC (neurofascin): IAGP from ClinVar

Further genes annotated to more specific terms (4):
CXCL8, IDO1, LTF, MBL2
